STK11 family kinases (STK11)
Homo sapiens, HGNC gene groups

References: PMID:38844908, PMID:14976552.

Identifier: HGNC group 3546
Parent terms: subgroup of CAMK-like family

Members (1):
- STK11 (serine/threonine kinase 11)
